Curated Gene Ontology annotations of one organism
Evidence codes: IDA direct assay

helical viral capsid (cellular component, GO:0019029)
- Q8V9P2 (Major capsid protein): located in, IDA PMID:32759221

DNA binding (molecular function, GO:0003677)
- Q8V9P2: enables, IDA PMID:32759221

Organism: Sulfolobus islandicus rod-shaped virus 2
